# MP_SMALL_CEREBELLUM

Organism: Mus musculus
Source: MSigDB 2026.2.Mm, Mammalian Phenotype Ontology

reduced size of cerebellum

Members (118):
- Tdp1 (tyrosyl-DNA phosphodiesterase 1)
- Ankfy1 (ankyrin repeat and FYVE domain containing 1)
- Neurod4 (neurogenic differentiation 4)
- Hydin (HYDIN, axonemal central pair apparatus protein)
- Ank3 (ankyrin 3, epithelial)
- Ten1 (TEN1 telomerase capping complex subunit)
- Lmx1b (LIM homeobox transcription factor 1 beta)
- Cul3 (cullin 3)
- Cers1 (ceramide synthase 1)
- Matr3 (matrin 3)
- Mast1 (microtubule associated serine/threonine kinase 1)
- Hgs (HGF-regulated tyrosine kinase substrate)
- Trp53 (transformation related protein 53)
- Cacna1a (calcium channel, voltage-dependent, P/Q type, alpha 1A subunit)
- En2 (engrailed 2)
- Sun1 (Sad1 and UNC84 domain containing 1)
- Plcb4 (phospholipase C, beta 4)
- Reln (reelin)
- Usp14 (ubiquitin specific peptidase 14)
- Gnptab (N-acetylglucosamine-1-phosphate transferase, alpha and beta subunits)
- Cit (citron)
- Edaradd (EDAR associated via death domain)
- Khdrbs2 (KH domain containing, RNA binding, signal transduction associated 2)
- Inpp4a (inositol polyphosphate-4-phosphatase, type I)
- Immt (inner membrane protein, mitochondrial)
- Pfdn5 (prefoldin 5)
- Ube3a (ubiquitin protein ligase E3A)
- Zic4 (zinc finger protein of the cerebellum 4)
- Elp2 (elongator acetyltransferase complex subunit 2)
- Bicd2 (BICD cargo adaptor 2)
- Dab1 (disabled 1)
- Chmp1a (charged multivesicular body protein 1A)
- Slc9a6 (solute carrier family 9 (sodium/hydrogen exchanger), member 6)
- Rora (RAR-related orphan receptor alpha)
- Morc2a (microrchidia 2A)
- Dock3 (dedicator of cyto-kinesis 3)
- Lrp8 (low density lipoprotein receptor-related protein 8, apolipoprotein e receptor)
- Grid2 (glutamate receptor, ionotropic, delta 2)
- Nrcam (neuronal cell adhesion molecule)
- Ptf1a (pancreas specific transcription factor, 1a)
- Cntn1 (contactin 1)
- Skor2 (SKI family transcriptional corepressor 2)
- Unc5c (unc-5 netrin receptor C)
- Foxp2 (forkhead box P2)
- Lmx1a (LIM homeobox transcription factor 1 alpha)
- Thrb (thyroid hormone receptor beta)
- Ctnnb1 (catenin beta 1)
- Cstb (cystatin B)
- Tmem176b (transmembrane protein 176B)
- Plaa (phospholipase A2, activating protein)
- Opa1 (OPA1, mitochondrial dynamin like GTPase)
- Kif14 (kinesin family member 14)
- Prkab1 (protein kinase, AMP-activated, beta 1 non-catalytic subunit)
- Ss18l1 (SS18, nBAF chromatin remodeling complex subunit like 1)
- Ebf2 (early B cell factor 2)
- Astn1 (astrotactin 1)
- Dnah5 (dynein, axonemal, heavy chain 5)
- Svbp (small vasohibin binding protein)
- Tubb2b (tubulin, beta 2B class IIB)
- Bmi1 (Bmi1 proto-oncogene, polycomb ring finger)
- Wwox (WW domain-containing oxidoreductase)
- Plxnb2 (plexin B2)
- Zfp423 (zinc finger protein 423)
- Cntnap1 (contactin associated protein-like 1)
- Npc1 (NPC intracellular cholesterol transporter 1)
- Neurod2 (neurogenic differentiation 2)
- Jam3 (junction adhesion molecule 3)
- Pnkp (polynucleotide kinase 3'- phosphatase)
- Prnp (prion protein)
- Clp1 (CLP1, cleavage and polyadenylation factor I subunit)
- L1cam (L1 cell adhesion molecule)
- Gnpat (glyceronephosphate O-acyltransferase)
- Chd7 (chromodomain helicase DNA binding protein 7)
- Matcap1 (microtubule associated tyrosine carboxypeptidase 1)
- Met (met proto-oncogene, receptor tyrosine kinase)
- Tubg1 (tubulin, gamma 1)
- Bex3 (brain expressed X-linked 3)
- Zic1 (zinc finger protein of the cerebellum 1)
- Ccnd2 (cyclin D2)
- Slc25a46 (solute carrier family 25, member 46)
- Disc1 (disrupted in schizophrenia 1)
- Mthfr (methylenetetrahydrofolate reductase)
- Erbb3 (erb-b2 receptor tyrosine kinase 3)
- Egfr (epidermal growth factor receptor)
- Scn8a (sodium channel, voltage-gated, type VIII, alpha)
- Fbxo41 (F-box protein 41)
- Aifm1 (apoptosis-inducing factor, mitochondrion-associated 1)
- Inpp5a (inositol polyphosphate-5-phosphatase A)
- Tubb4a (tubulin, beta 4A class IVA)
- Polr3gl (polymerase (RNA) III (DNA directed) polypeptide G like)
- Eif4h (eukaryotic translation initiation factor 4H)
- Acp2 (acid phosphatase 2, lysosomal)
- Agtpbp1 (ATP/GTP binding protein 1)
- Pole4 (polymerase (DNA-directed), epsilon 4 (p12 subunit))
- Ahi1 (Abelson helper integration site 1)
- Myh10 (myosin, heavy polypeptide 10, non-muscle)
- Atp2b2 (ATPase, Ca++ transporting, plasma membrane 2)
- Sox11 (SRY (sex determining region Y)-box 11)
- Cep55 (centrosomal protein 55)
- Rpl27a (ribosomal protein L27A)
- Clcc1 (chloride channel CLIC-like 1)
- Pura (purine rich element binding protein A)
- Pomgnt1 (protein O-linked mannose beta 1,2-N-acetylglucosaminyltransferase)
- Vldlr (very low density lipoprotein receptor)
- Tmem67 (transmembrane protein 67)
- Psap (prosaposin)
- Gli2 (GLI-Kruppel family member GLI2)
- Cacna2d2 (calcium channel, voltage-dependent, alpha 2/delta subunit 2)
- Smpd1 (sphingomyelin phosphodiesterase 1, acid lysosomal)
- Fzd4 (frizzled class receptor 4)
- Shh (sonic hedgehog signaling molecule)
- Kcnj6 (potassium inwardly-rectifying channel, subfamily J, member 6)
- Gas1 (growth arrest specific 1)
- Rpgrip1l (Rpgrip1-like)
- Arfgef1 (ARF guanine nucleotide exchange factor 1)
- Atoh1 (atonal bHLH transcription factor 1)
- Pex2 (peroxisomal biogenesis factor 2)
- Ctnna2 (catenin alpha 2)

Exact source: MP:0000852
